Organism: Mus musculus
Source: Mouse Genome Informatics, Mammalian Phenotype annotations of single-gene genotypes

Genes whose perturbation gives this phenotype (34):
- Amigo2 (adhesion molecule with Ig like domain 2): Amigo2<em#Dke>/Amigo2<em#Dke> PMID:31693896
- Atoh7 (atonal bHLH transcription factor 7): Atoh7<tm1Gan>/Atoh7<tm2Gan> PMID:11156601; Atoh7<tm2Gan>/Atoh7<tm2Gan> PMID:11156601; Atoh7<tm1Gan>/Atoh7<tm1Gan> PMID:18321480
- Bmpr1b (bone morphogenetic protein receptor, type 1B): Bmpr1b<tm1Kml>/Bmpr1b<tm1Kml> PMID:12654290
- Cacna1f (calcium channel, voltage-dependent, alpha 1F subunit): Cacna1f<nob2>/Cacna1f<nob2> PMID:16597347; Cacna1f<nob2>/Y PMID:16597347
- Cerkl (ceramide kinase-like): Cerkl<em1Gmar>/Cerkl<tm1.1Geno> PMID:32658961
- Cln3 (CLN3 lysosomal/endosomal transmembrane protein, battenin): Cln3<tm1.1Mem>/Cln3<tm1.1Mem> PMID:12374761
- Col4a1 (collagen, type IV, alpha 1): Col4a1<deltaex40>/Col4a1<+> PMID:21625620
- cpfl7: cpfl7/cpfl7
- Dscam (DS cell adhesion molecule): Dscam<3J>/Dscam<3J> PMID:23300735
- Dscaml1 (DS cell adhesion molecule like 1): Dscaml1<Gt(CC0772)Wtsi>/Dscaml1<Gt(CC0772)Wtsi> PMID:19945391
- Fasl (Fas ligand): Fasl<tm1.1Bksa>/Fasl<tm1.1Bksa> PMID:21479271
- Foxn4 (forkhead box N4): Foxn4<tm1Xia>/Foxn4<tm1Xia> PMID:15363391
- Grn (granulin): Grn<tm1.1Far>/Grn<tm1.1Far> PMID:25155018
- Hcar1 (hydrocarboxylic acid receptor 1): Hcar1<tm1Lex>/Hcar1<tm1Lex> PMID:34208876
- Hs2st1 (heparan sulfate 2-O-sulfotransferase 1): Hs2st1<Gt(pGT1.8TM)ST125Nimr>/Hs2st1<Gt(pGT1.8TM)ST125Nimr> PMID:16807321
- L1cam (L1 cell adhesion molecule): L1cam<tm1.1Pfm>/L1cam<tm1.1Pfm> PMID:18171935; L1cam<tm1.1Pfm>/Y PMID:18171935
- mt-Nd6 (NADH dehydrogenase 6, mitochondrial): mt-Nd6<m3Dwa> PMID:23129651
- Neurod1 (neurogenic differentiation 1): Neurod1<tm1.1(Atoh7)Whk>/Neurod1<tm1.1(Atoh7)Whk> PMID:23293286
- Ngfr (nerve growth factor receptor (TNFR superfamily, member 16)): Ngfr<tm1Jae>/Ngfr<tm1Jae> PMID:18786358
- Nr1h2 (nuclear receptor subfamily 1, group H, member 2): Nr1h2<tm1.1Gstr>/Nr1h2<tm1.1Gstr> PMID:31371497
- Nr2e1 (nuclear receptor subfamily 2, group E, member 1): Nr2e1<frc>/Nr2e1<frc> PMID:22290436
- Ntrk2 (neurotrophic tyrosine kinase, receptor, type 2): Ntrk2<tm1Lfr>/Ntrk2<tm1Lfr> PMID:11681842; Ntrk2<tm1Lfr>/Ntrk2<+> PMID:17611278
- Opa1 (OPA1, mitochondrial dynamin like GTPase): Opa1<tm1.1Geno>/Opa1<+> PMID:23250881
- Opn4 (opsin 4 (melanopsin)): Opn4<tm4(DTA)Saha>/Opn4<tm4(DTA)Saha> PMID:18432195; Opn4<tm4(DTA)Saha>/Opn4<+> PMID:18432195; Opn4<tm1Yau>/Opn4<tm4(DTA)Saha> PMID:18432195; 1 more
- Plxna4 (plexin A4): Plxna4<tm1Matl>/Plxna4<tm1Matl> PMID:21270798
- Pou4f2 (POU domain, class 4, transcription factor 2): Pou4f2<tm3Whk>/Pou4f2<tm3Whk> PMID:11807038
- Ptpn13 (protein tyrosine phosphatase, non-receptor type 13): Ptpn13<tm1Wjh>/Ptpn13<tm1Wjh> PMID:15932596
- Ptprf (protein tyrosine phosphatase receptor type F): Ptprf<tm1Wjh>/Ptprf<tm1Wjh> PMID:15932596
- Rorb (RAR-related orphan receptor beta): Rorb<tm1.1Df>/Rorb<tm1.1Df> PMID:23652001
- Sema6a (sema domain, transmembrane domain (TM), and cytoplasmic domain, (semaphorin) 6A): Sema6a<Gt(KST069)Byg>/Sema6a<Gt(KST069)Byg> PMID:21270798
- Slc25a46 (solute carrier family 25, member 46): Slc25a46<atc>/Slc25a46<atc> PMID:28376086
- Sort1 (sortilin 1): Sort1<tm1Tew>/Sort1<tm1Tew> PMID:17934455
- Vax2 (ventral anterior homeobox 2): Vax2<tm1Sba>/Vax2<tm1Sba> PMID:11830579
- Vsx2 (visual system homeobox 2): Vsx2<or-J>/Vsx2<or-J> PMID:640793

Further genes annotated to more specific terms (39):
Pdgfrb, Sod1, Opa3, Pxdn, Lrp5, Smoc1, Optn, Pax2, E2f1, Ppt1, Otx2, Serpinf1, Adrb2, Ntrk3, Trim2, Prss56, Slc1a1, Gdf11, Lgr4, Slc1a3, Sh3pxd2b, Igfbp3, Gucy1a1, Pomgnt1, Pdcd1,
Barhl2, Rpl24, Wld, Ptf1a, Ncam1, Asic3, Mtnr1a, Bcar3, Bcl2, Prickle3, Panx1, egl2, Aifm1, Mettl23

Phenotype: abnormal retina ganglion cell morphology
any structural anomaly of ganglion neurons located in the innermost nuclear layer of the retina of that receive visual information from photoreceptors via various intermediate cells such as bipolar cells, amacrine cells, and horizontal cells; axons from these cells form the optic nerve and connect mainly to the lateral geniculate nucleus (LGN) and to the suprachiasmatic nucleus in the brain
Identifier: MP:0008056
Synonyms: abnormal retinal ganglion cell morphology
Parent terms: is a abnormal sensory neuron morphology; is a abnormal retina ganglion layer morphology
Child terms with annotated genes: increased retina ganglion cell number (8); decreased retina ganglion cell number (27); retina ganglion cell degeneration (20)
